Gene list: cyp3a53
Species: Homo sapiens
Database: Harmonizome dataset GeneRIF Biological Term Annotations
Set type: biological term
Association: gene-biological term associations from literature-supported statements describing functions of genes
Measurement: association by literature curation

Genes (14):
ABCB1 CHRNA3 CYP1A2 CYP2C19 CYP2C8 CYP2C9 CYP2D6 CYP3A4 CYP3A5 IL10 NR1I2 SLCO1B3 TNF VKORC1
